TETRAIDOFLUORESCEIN
Homo sapiens, Harmonizome dataset DGIdb Drug Targets 2026

Link: https://dgidb.org/results?searchType=drug&searchTerms=TETRAIDOFLUORESCEIN
Set type: drug
Association: protein-drug associations by data aggregation and curation
Measurement: association by data aggregation

Genes (9):
- BLM (BLM RecQ like helicase)
- THRB (thyroid hormone receptor beta)
- KAT2A (lysine acetyltransferase 2A)
- RECQL (RecQ like helicase)
- APEX1 (apurinic/apyrimidinic endodeoxyribonuclease 1)
- FEN1 (flap structure-specific endonuclease 1)
- POLI (DNA polymerase iota)
- POLK (DNA polymerase kappa)
- VDR (vitamin D receptor)
